# GOBP_GOLGI_TO_VACUOLE_TRANSPORT

Organism: Mus musculus
Source: MSigDB 2026.2.Mm, GO biological process

Golgi to vacuole transport

Members (24):
- Ankfy1 (ankyrin repeat and FYVE domain containing 1)
- Ap1g1 (adaptor protein complex AP-1, gamma 1 subunit)
- Ap1m1 (adaptor-related protein complex AP-1, mu subunit 1)
- Ap1m2 (adaptor protein complex AP-1, mu 2 subunit)
- Ap2m1 (adaptor-related protein complex 2, mu 1 subunit)
- Ap3d1 (adaptor-related protein complex 3, delta 1 subunit)
- Ap3m1 (adaptor-related protein complex 3, mu 1 subunit)
- Ap3m2 (adaptor-related protein complex 3, mu 2 subunit)
- Ap3s1 (adaptor-related protein complex 3, sigma 1 subunit)
- Ap3s2 (adaptor-related protein complex 3, sigma 2 subunit)
- Ap4m1 (adaptor-related protein complex AP-4, mu 1)
- Ccdc91 (coiled-coil domain containing 91)
- Cln3 (CLN3 lysosomal/endosomal transmembrane protein, battenin)
- Ehd3 (EH-domain containing 3)
- Gak (cyclin G associated kinase)
- Igf2r (insulin-like growth factor 2 receptor)
- Lamp1 (lysosomal-associated membrane protein 1)
- Laptm5 (lysosomal-associated protein transmembrane 5)
- M6pr (mannose-6-phosphate receptor, cation dependent)
- Rbsn (rabenosyn, RAB effector)
- Sort1 (sortilin 1)
- Vps29 (VPS29 retromer complex component)
- Vti1a (vesicle transport through interaction with t-SNAREs 1A)
- Vti1b (vesicle transport through interaction with t-SNAREs 1B)

Exact source: GO:0006896
